Gene list: GOCC_SPERM_PLASMA_MEMBRANE
Species: Mus musculus
Database: MSigDB 2026.2.Mm, GO cellular component
Description: sperm plasma membrane
Exact source: GO:0097524

Members (24):
Lyzl6, Adam20, Adam39, Adam6a, Adam4, Adam1b, Adam24, Opn4, Adam34l, Adam1a, Adam26b, Ccr6, Tmem95, Adam25, Gpx5, Abhd2, Adam29, Adam6b, Adam30, Adam21, Hsp90aa1, Adam26a, Rho, Hsp90ab1
